E2F1 (E2F transcription factor 1)
Homo sapiens, TransmiR v3, ChIP-seq

Level 1: binding at a predicted promoter (316):
hsa-let-7c, hsa-mir-1-2, hsa-mir-10392, hsa-mir-10393, hsa-mir-10394, hsa-mir-10395, hsa-mir-10396a, hsa-mir-10396b, hsa-mir-10397, hsa-mir-10398, hsa-mir-10399, hsa-mir-10400, hsa-mir-10401, hsa-mir-10522, hsa-mir-10523, hsa-mir-10525, hsa-mir-10526, hsa-mir-11401, hsa-mir-1179, hsa-mir-1184-1, hsa-mir-1184-2, hsa-mir-1184-3, hsa-mir-1199, hsa-mir-1205, hsa-mir-1206,
hsa-mir-1207, hsa-mir-12113, hsa-mir-12114, hsa-mir-12115, hsa-mir-12118, hsa-mir-12119, hsa-mir-12121, hsa-mir-12122, hsa-mir-12124, hsa-mir-12127, hsa-mir-12128, hsa-mir-12129, hsa-mir-12130, hsa-mir-12132, hsa-mir-12133, hsa-mir-12135, hsa-mir-12136, hsa-mir-1225, hsa-mir-1229, hsa-mir-1231, hsa-mir-1234, hsa-mir-1247, hsa-mir-1252, hsa-mir-1257, hsa-mir-125b-1,
hsa-mir-125b-2, hsa-mir-1271, hsa-mir-1272, hsa-mir-1285-2, hsa-mir-129-2, hsa-mir-1302-10, hsa-mir-1302-2, hsa-mir-1302-3, hsa-mir-1302-5, hsa-mir-1302-8, hsa-mir-132, hsa-mir-133a-1, hsa-mir-137, hsa-mir-139, hsa-mir-144, hsa-mir-146b, hsa-mir-1538, hsa-mir-181c, hsa-mir-181d, hsa-mir-1843, hsa-mir-190a, hsa-mir-195, hsa-mir-196a-2, hsa-mir-196b, hsa-mir-197,
hsa-mir-1976, hsa-mir-198, hsa-mir-203b, hsa-mir-211, hsa-mir-212, hsa-mir-219a-1, hsa-mir-219a-2, hsa-mir-2355, hsa-mir-2681, hsa-mir-2682, hsa-mir-3124, hsa-mir-3135a, hsa-mir-3139, hsa-mir-3143, hsa-mir-3145, hsa-mir-3159, hsa-mir-3166, hsa-mir-3174, hsa-mir-3178, hsa-mir-3180-1, hsa-mir-3180-2, hsa-mir-3180-3, hsa-mir-3180-4, hsa-mir-3180-5, hsa-mir-3183,
hsa-mir-3185, hsa-mir-3188, hsa-mir-3190, hsa-mir-3194, hsa-mir-3195, hsa-mir-3197, hsa-mir-3199-1, hsa-mir-320b-1, hsa-mir-330, hsa-mir-335, hsa-mir-33b, hsa-mir-342, hsa-mir-34a, hsa-mir-3619, hsa-mir-3622a, hsa-mir-3648-1, hsa-mir-3648-2, hsa-mir-3649, hsa-mir-3650, hsa-mir-3660, hsa-mir-3661, hsa-mir-3664, hsa-mir-3665, hsa-mir-3675, hsa-mir-3678,
hsa-mir-3688-2, hsa-mir-3714, hsa-mir-374a, hsa-mir-374b, hsa-mir-3913-1, hsa-mir-3913-2, hsa-mir-3915, hsa-mir-3919, hsa-mir-3921, hsa-mir-3927, hsa-mir-3928, hsa-mir-3929, hsa-mir-3934, hsa-mir-3975, hsa-mir-3978, hsa-mir-421, hsa-mir-4256, hsa-mir-4301, hsa-mir-4304, hsa-mir-4310, hsa-mir-4314, hsa-mir-4322, hsa-mir-4329, hsa-mir-4420, hsa-mir-4429,
hsa-mir-4442, hsa-mir-4455, hsa-mir-4464, hsa-mir-4465, hsa-mir-4466, hsa-mir-4472-2, hsa-mir-4477a, hsa-mir-4486, hsa-mir-4488, hsa-mir-4492, hsa-mir-4505, hsa-mir-4508, hsa-mir-4513, hsa-mir-4514, hsa-mir-451a, hsa-mir-4520-2, hsa-mir-4521, hsa-mir-4522, hsa-mir-4530, hsa-mir-4536-1, hsa-mir-4536-2, hsa-mir-4638, hsa-mir-4645, hsa-mir-466, hsa-mir-4660,
hsa-mir-4661, hsa-mir-4665, hsa-mir-4666b, hsa-mir-4667, hsa-mir-4671, hsa-mir-4674, hsa-mir-4678, hsa-mir-4683, hsa-mir-4697, hsa-mir-4699, hsa-mir-4705, hsa-mir-4708, hsa-mir-4710, hsa-mir-4712, hsa-mir-4716, hsa-mir-4729, hsa-mir-4732, hsa-mir-4733, hsa-mir-4734, hsa-mir-4737, hsa-mir-4739, hsa-mir-4746, hsa-mir-4754, hsa-mir-4756, hsa-mir-4757,
hsa-mir-4767, hsa-mir-4783, hsa-mir-4785, hsa-mir-4794, hsa-mir-4795, hsa-mir-4796, hsa-mir-4802, hsa-mir-486-1, hsa-mir-489, hsa-mir-497, hsa-mir-5002, hsa-mir-5004, hsa-mir-5011, hsa-mir-508, hsa-mir-5087, hsa-mir-5093, hsa-mir-5188, hsa-mir-5192, hsa-mir-545, hsa-mir-548a-2, hsa-mir-548au, hsa-mir-548ax, hsa-mir-548f-1, hsa-mir-548f-2, hsa-mir-548f-5,
hsa-mir-548o, hsa-mir-548v, hsa-mir-548w, hsa-mir-548z, hsa-mir-551a, hsa-mir-551b, hsa-mir-5584, hsa-mir-563, hsa-mir-564, hsa-mir-568, hsa-mir-5684, hsa-mir-5692c-2, hsa-mir-5693, hsa-mir-5696, hsa-mir-5700, hsa-mir-5703, hsa-mir-5704, hsa-mir-5707, hsa-mir-5787, hsa-mir-603, hsa-mir-604, hsa-mir-606, hsa-mir-6073, hsa-mir-6076, hsa-mir-6077,
hsa-mir-6080, hsa-mir-6083, hsa-mir-6089-1, hsa-mir-6090, hsa-mir-6129, hsa-mir-6131, hsa-mir-617, hsa-mir-618, hsa-mir-639, hsa-mir-651, hsa-mir-6510, hsa-mir-6511a-2, hsa-mir-652, hsa-mir-6529, hsa-mir-653, hsa-mir-663a, hsa-mir-670, hsa-mir-6716, hsa-mir-6720, hsa-mir-6724-1, hsa-mir-6724-3, hsa-mir-6724-4, hsa-mir-6730, hsa-mir-6756, hsa-mir-6765,
hsa-mir-6770-2, hsa-mir-6777, hsa-mir-6782, hsa-mir-6810, hsa-mir-6859-2, hsa-mir-6880, hsa-mir-6883, hsa-mir-7-2, hsa-mir-7-3, hsa-mir-7112, hsa-mir-7155, hsa-mir-718, hsa-mir-7515, hsa-mir-7844, hsa-mir-7845, hsa-mir-7846, hsa-mir-7850, hsa-mir-7853, hsa-mir-7855, hsa-mir-7973-2, hsa-mir-7978, hsa-mir-8059, hsa-mir-8065, hsa-mir-8071-1, hsa-mir-8076,
hsa-mir-8078, hsa-mir-8083, hsa-mir-8085, hsa-mir-8087, hsa-mir-8089, hsa-mir-9-1, hsa-mir-9-2, hsa-mir-9-3, hsa-mir-938, hsa-mir-9718, hsa-mir-9851, hsa-mir-9898, hsa-mir-9899, hsa-mir-9903, hsa-mir-9986, hsa-mir-99a

Level 2: binding at a promoter supported by high-throughput data (917):
hsa-let-7a-1, hsa-let-7a-2, hsa-let-7a-3, hsa-let-7b, hsa-let-7d, hsa-let-7e, hsa-let-7f-1, hsa-let-7f-2, hsa-let-7g, hsa-let-7i, hsa-mir-100, hsa-mir-101-1, hsa-mir-101-2, hsa-mir-103a-1, hsa-mir-103a-2, hsa-mir-106b, hsa-mir-107, hsa-mir-10a, hsa-mir-1178, hsa-mir-1180, hsa-mir-1181, hsa-mir-1183, hsa-mir-1185-1, hsa-mir-1185-2, hsa-mir-1193,
hsa-mir-1197, hsa-mir-1204, hsa-mir-1224, hsa-mir-1226, hsa-mir-1227, hsa-mir-1228, hsa-mir-1233-1, hsa-mir-1233-2, hsa-mir-1236, hsa-mir-1237, hsa-mir-1238, hsa-mir-1243, hsa-mir-1244-1, hsa-mir-1248, hsa-mir-1253, hsa-mir-1254-1, hsa-mir-1255a, hsa-mir-1255b-2, hsa-mir-1256, hsa-mir-1258, hsa-mir-125a, hsa-mir-1262, hsa-mir-1266, hsa-mir-1268b, hsa-mir-127,
hsa-mir-1270, hsa-mir-1273c, hsa-mir-1273d, hsa-mir-1273f, hsa-mir-1273g, hsa-mir-1276, hsa-mir-1277, hsa-mir-1278, hsa-mir-128-1, hsa-mir-1281, hsa-mir-1282, hsa-mir-1284, hsa-mir-1285-1, hsa-mir-1286, hsa-mir-1287, hsa-mir-1288, hsa-mir-1289-1, hsa-mir-1289-2, hsa-mir-1290, hsa-mir-1291, hsa-mir-1292, hsa-mir-1293, hsa-mir-1294, hsa-mir-1296, hsa-mir-1302-11,
hsa-mir-1302-4, hsa-mir-1303, hsa-mir-1304, hsa-mir-1305, hsa-mir-1306, hsa-mir-1307, hsa-mir-130a, hsa-mir-130b, hsa-mir-1322, hsa-mir-134, hsa-mir-1343, hsa-mir-136, hsa-mir-138-1, hsa-mir-140, hsa-mir-141, hsa-mir-1469, hsa-mir-148a, hsa-mir-148b, hsa-mir-149, hsa-mir-151a, hsa-mir-153-2, hsa-mir-1537, hsa-mir-1539, hsa-mir-154, hsa-mir-155,
hsa-mir-15a, hsa-mir-15b, hsa-mir-16-1, hsa-mir-16-2, hsa-mir-17, hsa-mir-181a-1, hsa-mir-181a-2, hsa-mir-181b-1, hsa-mir-181b-2, hsa-mir-182, hsa-mir-1825, hsa-mir-183, hsa-mir-185, hsa-mir-186, hsa-mir-188, hsa-mir-18a, hsa-mir-1908, hsa-mir-1909, hsa-mir-191, hsa-mir-1910, hsa-mir-1913, hsa-mir-1914, hsa-mir-1915, hsa-mir-193a, hsa-mir-193b,
hsa-mir-194-1, hsa-mir-196a-1, hsa-mir-19a, hsa-mir-19b-1, hsa-mir-200a, hsa-mir-200b, hsa-mir-200c, hsa-mir-203a, hsa-mir-20a, hsa-mir-21, hsa-mir-210, hsa-mir-2110, hsa-mir-2116, hsa-mir-215, hsa-mir-218-1, hsa-mir-22, hsa-mir-221, hsa-mir-222, hsa-mir-224, hsa-mir-2276, hsa-mir-2277, hsa-mir-2278, hsa-mir-23a, hsa-mir-23b, hsa-mir-24-1,
hsa-mir-24-2, hsa-mir-2467, hsa-mir-25, hsa-mir-26a-1, hsa-mir-26a-2, hsa-mir-26b, hsa-mir-27a, hsa-mir-27b, hsa-mir-28, hsa-mir-2861, hsa-mir-2909, hsa-mir-296, hsa-mir-298, hsa-mir-299, hsa-mir-29a, hsa-mir-29b-1, hsa-mir-29b-2, hsa-mir-29c, hsa-mir-300, hsa-mir-301a, hsa-mir-301b, hsa-mir-3064, hsa-mir-30a, hsa-mir-30b, hsa-mir-30c-1,
hsa-mir-30c-2, hsa-mir-30d, hsa-mir-30e, hsa-mir-31, hsa-mir-3115, hsa-mir-3116-1, hsa-mir-3120, hsa-mir-3121, hsa-mir-3122, hsa-mir-3126, hsa-mir-3127, hsa-mir-3128, hsa-mir-3130-2, hsa-mir-3132, hsa-mir-3133, hsa-mir-3134, hsa-mir-3136, hsa-mir-3137, hsa-mir-3138, hsa-mir-3140, hsa-mir-3144, hsa-mir-3146, hsa-mir-3150a, hsa-mir-3153, hsa-mir-3155a,
hsa-mir-3157, hsa-mir-3158-1, hsa-mir-3160-1, hsa-mir-3161, hsa-mir-3162, hsa-mir-3163, hsa-mir-3164, hsa-mir-3165, hsa-mir-3170, hsa-mir-3171, hsa-mir-3173, hsa-mir-3175, hsa-mir-3176, hsa-mir-3177, hsa-mir-3179-1, hsa-mir-3179-4, hsa-mir-3181, hsa-mir-3184, hsa-mir-3189, hsa-mir-3191, hsa-mir-3192, hsa-mir-3193, hsa-mir-3198-1, hsa-mir-3198-2, hsa-mir-3199-2,
hsa-mir-32, hsa-mir-3200, hsa-mir-3202-1, hsa-mir-320a, hsa-mir-320b-2, hsa-mir-323a, hsa-mir-323b, hsa-mir-324, hsa-mir-326, hsa-mir-329-1, hsa-mir-329-2, hsa-mir-337, hsa-mir-339, hsa-mir-33a, hsa-mir-340, hsa-mir-345, hsa-mir-3605, hsa-mir-3607, hsa-mir-3609, hsa-mir-361, hsa-mir-3610, hsa-mir-3611, hsa-mir-3613, hsa-mir-3614, hsa-mir-3615,
hsa-mir-3618, hsa-mir-362, hsa-mir-3620, hsa-mir-3621, hsa-mir-3651, hsa-mir-3652, hsa-mir-3653, hsa-mir-3654, hsa-mir-3655, hsa-mir-3656, hsa-mir-3657, hsa-mir-3658, hsa-mir-3659, hsa-mir-365a, hsa-mir-365b, hsa-mir-3662, hsa-mir-3666, hsa-mir-3671, hsa-mir-3677, hsa-mir-3679, hsa-mir-3680-1, hsa-mir-3680-2, hsa-mir-3684, hsa-mir-369, hsa-mir-3691,
hsa-mir-3692, hsa-mir-370, hsa-mir-375, hsa-mir-376a-1, hsa-mir-376a-2, hsa-mir-376b, hsa-mir-376c, hsa-mir-377, hsa-mir-378a, hsa-mir-378d-2, hsa-mir-378e, hsa-mir-378g, hsa-mir-378j, hsa-mir-379, hsa-mir-380, hsa-mir-381, hsa-mir-382, hsa-mir-3909, hsa-mir-3912, hsa-mir-3916, hsa-mir-3917, hsa-mir-3922, hsa-mir-3926-1, hsa-mir-3935, hsa-mir-3936,
hsa-mir-3938, hsa-mir-3939, hsa-mir-3940, hsa-mir-3941, hsa-mir-3942, hsa-mir-3944, hsa-mir-3960, hsa-mir-3973, hsa-mir-409, hsa-mir-410, hsa-mir-411, hsa-mir-412, hsa-mir-423, hsa-mir-424, hsa-mir-425, hsa-mir-4254, hsa-mir-4257, hsa-mir-4258, hsa-mir-4259, hsa-mir-4260, hsa-mir-4263, hsa-mir-4285, hsa-mir-429, hsa-mir-4292, hsa-mir-4295,
hsa-mir-4296, hsa-mir-4306, hsa-mir-4308, hsa-mir-431, hsa-mir-4312, hsa-mir-4315-1, hsa-mir-4315-2, hsa-mir-432, hsa-mir-4320, hsa-mir-4323, hsa-mir-4326, hsa-mir-433, hsa-mir-4421, hsa-mir-4422, hsa-mir-4423, hsa-mir-4424, hsa-mir-4427, hsa-mir-4434, hsa-mir-4435-1, hsa-mir-4435-2, hsa-mir-4436b-1, hsa-mir-4438, hsa-mir-4439, hsa-mir-4440, hsa-mir-4441,
hsa-mir-4444-1, hsa-mir-4448, hsa-mir-4449, hsa-mir-4450, hsa-mir-4451, hsa-mir-4452, hsa-mir-4453, hsa-mir-4457, hsa-mir-4458, hsa-mir-4459, hsa-mir-4461, hsa-mir-4467, hsa-mir-4469, hsa-mir-4470, hsa-mir-4473, hsa-mir-4474, hsa-mir-4476, hsa-mir-4479, hsa-mir-4482, hsa-mir-4485, hsa-mir-4489, hsa-mir-4496, hsa-mir-4498, hsa-mir-4499, hsa-mir-449a,
hsa-mir-449b, hsa-mir-449c, hsa-mir-4500, hsa-mir-4503, hsa-mir-4504, hsa-mir-4506, hsa-mir-450a-1, hsa-mir-450a-2, hsa-mir-450b, hsa-mir-4511, hsa-mir-4512, hsa-mir-4515, hsa-mir-4517, hsa-mir-4519, hsa-mir-452, hsa-mir-4523, hsa-mir-4525, hsa-mir-4534, hsa-mir-454, hsa-mir-4540, hsa-mir-455, hsa-mir-4632, hsa-mir-4633, hsa-mir-4634, hsa-mir-4635,
hsa-mir-4637, hsa-mir-4639, hsa-mir-4640, hsa-mir-4641, hsa-mir-4642, hsa-mir-4644, hsa-mir-4646, hsa-mir-4647, hsa-mir-4648, hsa-mir-4651, hsa-mir-4653, hsa-mir-4654, hsa-mir-4655, hsa-mir-4657, hsa-mir-4658, hsa-mir-4659a, hsa-mir-4663, hsa-mir-4664, hsa-mir-4666a, hsa-mir-4668, hsa-mir-4669, hsa-mir-4672, hsa-mir-4673, hsa-mir-4676, hsa-mir-4677,
hsa-mir-4680, hsa-mir-4681, hsa-mir-4685, hsa-mir-4687, hsa-mir-4688, hsa-mir-4690, hsa-mir-4691, hsa-mir-4695, hsa-mir-4698, hsa-mir-4700, hsa-mir-4701, hsa-mir-4706, hsa-mir-4707, hsa-mir-4709, hsa-mir-4713, hsa-mir-4714, hsa-mir-4715, hsa-mir-4720, hsa-mir-4721, hsa-mir-4722, hsa-mir-4723, hsa-mir-4724, hsa-mir-4725, hsa-mir-4726, hsa-mir-4727,
hsa-mir-4728, hsa-mir-4730, hsa-mir-4731, hsa-mir-4738, hsa-mir-4741, hsa-mir-4742, hsa-mir-4743, hsa-mir-4744, hsa-mir-4745, hsa-mir-4747, hsa-mir-4748, hsa-mir-4749, hsa-mir-4750, hsa-mir-4751, hsa-mir-4753, hsa-mir-4755, hsa-mir-4758, hsa-mir-4760, hsa-mir-4761, hsa-mir-4762, hsa-mir-4763, hsa-mir-4764, hsa-mir-4765, hsa-mir-4766, hsa-mir-4768,
hsa-mir-4769, hsa-mir-4771-2, hsa-mir-4774, hsa-mir-4775, hsa-mir-4777, hsa-mir-4779, hsa-mir-4781, hsa-mir-4782, hsa-mir-4784, hsa-mir-4786, hsa-mir-4787, hsa-mir-4793, hsa-mir-4797, hsa-mir-4799, hsa-mir-4800, hsa-mir-4803, hsa-mir-4804, hsa-mir-484, hsa-mir-485, hsa-mir-487a, hsa-mir-487b, hsa-mir-491, hsa-mir-493, hsa-mir-494, hsa-mir-495,
hsa-mir-496, hsa-mir-4999, hsa-mir-499a, hsa-mir-5000, hsa-mir-5001, hsa-mir-5003, hsa-mir-5006, hsa-mir-5008, hsa-mir-5009, hsa-mir-500a, hsa-mir-500b, hsa-mir-501, hsa-mir-5010, hsa-mir-502, hsa-mir-503, hsa-mir-504, hsa-mir-5047, hsa-mir-505, hsa-mir-5088, hsa-mir-5089, hsa-mir-5090, hsa-mir-5091, hsa-mir-5094, hsa-mir-5095, hsa-mir-5096,
hsa-mir-5187, hsa-mir-5189, hsa-mir-5191, hsa-mir-5194, hsa-mir-532, hsa-mir-539, hsa-mir-541, hsa-mir-542, hsa-mir-543, hsa-mir-544a, hsa-mir-544b, hsa-mir-548a-3, hsa-mir-548aa-2, hsa-mir-548ac, hsa-mir-548ah, hsa-mir-548al, hsa-mir-548am, hsa-mir-548an, hsa-mir-548aq, hsa-mir-548ar, hsa-mir-548as, hsa-mir-548at, hsa-mir-548aw, hsa-mir-548b, hsa-mir-548bb,
hsa-mir-548c, hsa-mir-548d-1, hsa-mir-548e, hsa-mir-548f-3, hsa-mir-548j, hsa-mir-548k, hsa-mir-548l, hsa-mir-548n, hsa-mir-548o-2, hsa-mir-548p, hsa-mir-548s, hsa-mir-548t, hsa-mir-548u, hsa-mir-548y, hsa-mir-550a-1, hsa-mir-550a-2, hsa-mir-550a-3, hsa-mir-553, hsa-mir-554, hsa-mir-555, hsa-mir-556, hsa-mir-5572, hsa-mir-558, hsa-mir-5581, hsa-mir-5582,
hsa-mir-5583-2, hsa-mir-5585, hsa-mir-5586, hsa-mir-5587, hsa-mir-5588, hsa-mir-559, hsa-mir-561, hsa-mir-562, hsa-mir-566, hsa-mir-567, hsa-mir-5682, hsa-mir-5687, hsa-mir-5688, hsa-mir-569, hsa-mir-5690, hsa-mir-5692b, hsa-mir-5695, hsa-mir-5697, hsa-mir-5698, hsa-mir-5699, hsa-mir-5702, hsa-mir-5706, hsa-mir-571, hsa-mir-574, hsa-mir-575,
hsa-mir-576, hsa-mir-577, hsa-mir-578, hsa-mir-579, hsa-mir-580, hsa-mir-581, hsa-mir-582, hsa-mir-583, hsa-mir-584, hsa-mir-586, hsa-mir-588, hsa-mir-589, hsa-mir-590, hsa-mir-591, hsa-mir-592, hsa-mir-593, hsa-mir-595, hsa-mir-597, hsa-mir-598, hsa-mir-600, hsa-mir-601, hsa-mir-605, hsa-mir-607, hsa-mir-6070, hsa-mir-6075,
hsa-mir-6079, hsa-mir-6081, hsa-mir-609, hsa-mir-611, hsa-mir-612, hsa-mir-6124, hsa-mir-6125, hsa-mir-613, hsa-mir-6132, hsa-mir-6133, hsa-mir-614, hsa-mir-615, hsa-mir-616, hsa-mir-619, hsa-mir-620, hsa-mir-621, hsa-mir-623, hsa-mir-624, hsa-mir-625, hsa-mir-626, hsa-mir-627, hsa-mir-628, hsa-mir-629, hsa-mir-630, hsa-mir-632,
hsa-mir-634, hsa-mir-635, hsa-mir-636, hsa-mir-637, hsa-mir-638, hsa-mir-640, hsa-mir-641, hsa-mir-643, hsa-mir-644a, hsa-mir-647, hsa-mir-648, hsa-mir-6500, hsa-mir-6501, hsa-mir-6504, hsa-mir-6505, hsa-mir-6506, hsa-mir-6508, hsa-mir-6509, hsa-mir-6511a-1, hsa-mir-6511b-1, hsa-mir-6511b-2, hsa-mir-6512, hsa-mir-6513, hsa-mir-6514, hsa-mir-6515,
hsa-mir-6516, hsa-mir-654, hsa-mir-655, hsa-mir-656, hsa-mir-658, hsa-mir-659, hsa-mir-660, hsa-mir-661, hsa-mir-664a, hsa-mir-664b, hsa-mir-665, hsa-mir-668, hsa-mir-671, hsa-mir-6717, hsa-mir-6719, hsa-mir-6721, hsa-mir-6726, hsa-mir-6727, hsa-mir-6728, hsa-mir-6729, hsa-mir-6731, hsa-mir-6732, hsa-mir-6733, hsa-mir-6734, hsa-mir-6735,
hsa-mir-6736, hsa-mir-6737, hsa-mir-6738, hsa-mir-6739, hsa-mir-6740, hsa-mir-6741, hsa-mir-6742, hsa-mir-6743, hsa-mir-6745, hsa-mir-6746, hsa-mir-6747, hsa-mir-6748, hsa-mir-6749, hsa-mir-675, hsa-mir-6750, hsa-mir-6751, hsa-mir-6752, hsa-mir-6753, hsa-mir-6754, hsa-mir-6755, hsa-mir-6757, hsa-mir-6758, hsa-mir-6759, hsa-mir-676, hsa-mir-6761,
hsa-mir-6762, hsa-mir-6763, hsa-mir-6764, hsa-mir-6766, hsa-mir-6767, hsa-mir-6768, hsa-mir-6769a, hsa-mir-6769b, hsa-mir-6770-1, hsa-mir-6770-3, hsa-mir-6771, hsa-mir-6772, hsa-mir-6773, hsa-mir-6774, hsa-mir-6775, hsa-mir-6776, hsa-mir-6778, hsa-mir-6779, hsa-mir-6780a, hsa-mir-6780b, hsa-mir-6781, hsa-mir-6783, hsa-mir-6784, hsa-mir-6785, hsa-mir-6786,
hsa-mir-6787, hsa-mir-6789, hsa-mir-6790, hsa-mir-6791, hsa-mir-6792, hsa-mir-6793, hsa-mir-6794, hsa-mir-6796, hsa-mir-6797, hsa-mir-6798, hsa-mir-6799, hsa-mir-6800, hsa-mir-6801, hsa-mir-6802, hsa-mir-6803, hsa-mir-6804, hsa-mir-6805, hsa-mir-6806, hsa-mir-6807, hsa-mir-6808, hsa-mir-6811, hsa-mir-6812, hsa-mir-6813, hsa-mir-6814, hsa-mir-6816,
hsa-mir-6817, hsa-mir-6818, hsa-mir-6819, hsa-mir-6820, hsa-mir-6821, hsa-mir-6822, hsa-mir-6823, hsa-mir-6824, hsa-mir-6825, hsa-mir-6826, hsa-mir-6827, hsa-mir-6829, hsa-mir-6830, hsa-mir-6831, hsa-mir-6832, hsa-mir-6833, hsa-mir-6834, hsa-mir-6835, hsa-mir-6836, hsa-mir-6837, hsa-mir-6838, hsa-mir-6839, hsa-mir-6840, hsa-mir-6842, hsa-mir-6843,
hsa-mir-6844, hsa-mir-6845, hsa-mir-6846, hsa-mir-6847, hsa-mir-6848, hsa-mir-6849, hsa-mir-6850, hsa-mir-6851, hsa-mir-6852, hsa-mir-6853, hsa-mir-6854, hsa-mir-6855, hsa-mir-6856, hsa-mir-6857, hsa-mir-6858, hsa-mir-6859-1, hsa-mir-6859-3, hsa-mir-6861, hsa-mir-6862-1, hsa-mir-6862-2, hsa-mir-6864, hsa-mir-6865, hsa-mir-6866, hsa-mir-6867, hsa-mir-6868,
hsa-mir-6869, hsa-mir-6870, hsa-mir-6871, hsa-mir-6872, hsa-mir-6873, hsa-mir-6874, hsa-mir-6875, hsa-mir-6876, hsa-mir-6877, hsa-mir-6878, hsa-mir-6879, hsa-mir-6881, hsa-mir-6882, hsa-mir-6884, hsa-mir-6885, hsa-mir-6886, hsa-mir-6888, hsa-mir-6889, hsa-mir-6890, hsa-mir-6892, hsa-mir-6893, hsa-mir-6894, hsa-mir-6895, hsa-mir-7-1, hsa-mir-7106,
hsa-mir-7107, hsa-mir-7108, hsa-mir-7109, hsa-mir-711, hsa-mir-7110, hsa-mir-7111, hsa-mir-7113, hsa-mir-7114, hsa-mir-7150, hsa-mir-7156, hsa-mir-7157, hsa-mir-7161, hsa-mir-744, hsa-mir-758, hsa-mir-760, hsa-mir-761, hsa-mir-762, hsa-mir-765, hsa-mir-766, hsa-mir-769, hsa-mir-770, hsa-mir-7703, hsa-mir-7704, hsa-mir-7705, hsa-mir-7706,
hsa-mir-7843, hsa-mir-7851, hsa-mir-7854, hsa-mir-7856, hsa-mir-7974, hsa-mir-7976, hsa-mir-8055, hsa-mir-8057, hsa-mir-8063, hsa-mir-8064, hsa-mir-8066, hsa-mir-8072, hsa-mir-8073, hsa-mir-8075, hsa-mir-8077, hsa-mir-8082, hsa-mir-8086, hsa-mir-873, hsa-mir-876, hsa-mir-877, hsa-mir-887, hsa-mir-889, hsa-mir-922, hsa-mir-924, hsa-mir-92a-1,
hsa-mir-92b, hsa-mir-93, hsa-mir-933, hsa-mir-937, hsa-mir-939, hsa-mir-940, hsa-mir-941-1, hsa-mir-941-2, hsa-mir-941-3, hsa-mir-941-4, hsa-mir-941-5, hsa-mir-942, hsa-mir-943, hsa-mir-95, hsa-mir-96, hsa-mir-98, hsa-mir-99b
